ZNF304 human tf ARCHS4 coexpression
Homo sapiens, Enrichr library ARCHS4 TFs Coexp

Set type: genes whose expression correlates most with the named gene across public RNA-seq samples
Resource: http://amp.pharm.mssm.edu/archs4

Genes (299):
ZSCAN2 MOSMO BTG4 CDK12 GNL3 IFT70B KHDC3L H1-1 TAF5 ZNF772 TUBB8P7 NSD1 LPAR6 AGRP PNLDC1 TET3 ZNF416 ZKSCAN8 PABPN1L OR7E148P HTR5BP FAM220A ZNF324 RP11-115A14.1 PHF13
TUBA3E TSPAN2 AC124914.3 PBX1 EP300 TSR1 GDF9 CYP27B1 DPPA3P2 SUMO1P4 RP11-894J14.5 GAD1 ICE1 ZCCHC14 DYRK1A ZBTB1 LAMTOR3 ZNF367 UBR5 ZBTB39 FEM1C BMP15 BUB1B ZP4 CDC25A
BNC1 KPNA7 TUBB8B SOX15 ZSWIM3 FANCG NOP56 DUTP1 PFN4 CCNB3 PIWIL4 NCBP3 OOEP FDPSP3 MARS2 TUBB7P ETF1 WDR47 RRS1 WDR82 GOLGA2P8 TNPO3 STK32B EZHIP UBR7
GTF3C4 SLC25A52 PPP1R26P4 SIN3A REC114 PROSER1 GEMIN5 SLC25A36 OR52N4 ZBTB21 PPRC1 SACS TRIM77 PDPR CSPG4P10 CLECL1 DPPA3 GNPTAB FAM53C SMG8 SLC38A6 TRMT44 CSDE1 GORAB CTD-3092A11.3
ANKRD27 SLC38A8 CIP2A FEM1B ZP3 C11orf40 CCN6 ZNF546 LRP6 HMGA1P8 NLRP2 APC NCOA5 ZNF45 RP11-685B14.3 ARB2BP WEE2 GPR15LG SESN2 WNT8A KB-67B5.12 RAB5A MKRN6P TENT4A RBM24
COG5 EIF3A RP11-723O4.6 AC097374.2 KLHL11 ALG1L15P TUBB8P10 H2BC6 FBXO30 RP11-343C2.11 NRAS MTND2P23 EN1 FBXL9P NUFIP2 ZNF840P MYL6P1 TICRR AL034550.1 ZAR1 KRT18P31 RP11-599J14.2 AHCTF1 TPRXL DHX15
TCL1A WBP11P1 MED26 NONO H1-8 H2AX AP1G1 RP11-597D13.7 NBPF8 ATF4 RFWD3 TUBB8 HEATR1 CLP1 EIF4G2 DHX37 TTC27 KDM1B TRAF3 SRSF1 MRTFB GGTA2P ZNF256 UBE2Q2 RP5-1065J22.4
TENT5B ATG4C TUBB8P8 BCOR GSK3B HSPE1P16 RP4-566D2.1 URB2 ZP2 ZNF267 DMRTB1 SUPT20HL2 NOLC1 GS1-124K5.9 FBXO28 HNRNPC NOP9 HASPIN PDXDC1 NUP153 PRKRIP1 ZNF776 NLRP4 PPP4R3A BEND3P3
DTNA RRN3 TARDBP SMN2 PALB2 RIF1 NLRP13 ATXN1L IL3 IL31 AP2B1 SLC9A5 MTMR3 B3GNT2 NAA50 EXOC5 ZNF398 CCNE1 KLHL15 RBM12B CAMSAP1 PTP4A1 NOL6 AC013474.4 ASTL
WFDC11 ADAD1 LRCH1 RPL4P1 RP11-287J9.1 RP4-665N4.4 DNMT1 FBXO5 TUBBP5 EIF4H GNRH1 ERC2 RNF14 GRM2 VPS39 OTUD4 OTX2 RP4-809F18.1 NLRP9 UBQLN1 IPO8 FANCB RBM15 MKRN2 SNRNP200
TUBB8P9 ZP1 PLAGL2 JARID2 NLRP5 ZNF75A TECTA DDX39B ADGRG6 DHX9 RNF38 ACCSL ZNF446 GARIN5A TMEM185B GLYATL1P4 HIGD1AP14 DDX21 ZNF142 RHOQP1 KDM4A RP11-467N20.7 RBM12 PADI6 AMBRA1
STAG1 OOSP2 CCNB1IP1P1 CELF1 RP1-253B10.1 CSGALNACT2 ARHGAP17 CHD8 ASB11 PHF8 RP11-613F7.1 MED13 SAP130 OVCH1 USP34 CCNL1 CA15P1 BRD2 EBLN1 ACTL8 H2BC26 DLGAP5 NIPA2 RP11-606P2.1
